cyclin/CDK positive transcription elongation factor complex
Homo sapiens, miEAA, miRPathDB GO Cellular component mature

microRNAs (6):
- hsa-miR-1304-5p
- hsa-miR-16-5p
- hsa-miR-195-5p
- hsa-miR-27b-3p
- hsa-miR-4282
- hsa-miR-6765-5p
